microRNA set: regulation of skeletal muscle fiber development
Species: Homo sapiens
Database: miEAA, miRPathDB GO Biological process mature

microRNAs (8):
- hsa-miR-125a-5p
- hsa-miR-200b-3p
- hsa-miR-200c-3p
- hsa-miR-206
- hsa-miR-24-2-5p
- hsa-miR-29b-3p
- hsa-miR-429
- hsa-miR-9-5p
